# Rnf38

Organism: Mus musculus
Source: miEAA, NPInter mature

microRNAs (25):
mmu-miR-103-3p, mmu-miR-107-3p, mmu-miR-138-5p, mmu-miR-150-3p, mmu-miR-154-3p, mmu-miR-1906, mmu-miR-199a-3p, mmu-miR-199b-3p, mmu-miR-290a-3p, mmu-miR-292a-3p, mmu-miR-293-3p, mmu-miR-32-5p, mmu-miR-342-3p, mmu-miR-377-3p, mmu-miR-380-3p, mmu-miR-466i-3p, mmu-miR-467a-3p, mmu-miR-467b-3p, mmu-miR-467d-3p, mmu-miR-467e-3p, mmu-miR-470-3p, mmu-miR-541-5p, mmu-miR-547-3p, mmu-miR-6240, mmu-miR-669m-3p
